# H3K4me3_Colonic Mucosa (part 3 of 3)

Organism: Homo sapiens
Source: Harmonizome dataset Roadmap Epigenomics Histone Modification Site Profiles
Set type: histone modification site profile
Association: gene-histone modification site profile associations by modification of histone near gene in cell or tissue
Measurement: histone DNA-binding by ChIP-seq

Genes, continued:
RAB36, RAB38, RAB39A, RAB39B, RAB3A, RAB3B, RAB3C, RAB3GAP1, RAB4B, RAB4B-EGLN2, RAB5A, RAB5C, RAB6B, RAB6D, RAB9B, RABEPK, RABGAP1, RABGAP1L, RABGEF1, RABIF, RABL2A, RABL2B, RAC3, RAD1, RAD17,
RAD21-AS1, RAD21L1, RAD50, RAD51, RAD51AP1, RAD51AP2, RAD51C, RAD51D, RAD54L, RADX, RAET1G, RAET1K, RAET1L, RAI14, RALB, RALBP1, RALGAPB, RALYL, RAMAC, RAMP1, RAMP2, RAN, RANBP1, RANBP10, RANBP3L,
RANBP6, RANGRF, RAP1GAP, RAP1GAP2, RAP1GDS1, RAP2C, RAPGEF2, RAPGEF4, RAPGEF5, RAPGEF6, RAPH1, RARG, RARRES1, RARS1, RASA1, RASA2, RASA4, RASAL3, RASD1, RASD2, RASGEF1A, RASGEF1B, RASGRF1, RASGRF2, RASGRP1,
RASL10B, RASL11B, RASSF3, RASSF8, RASSF9, RAVER1, RB1, RB1CC1, RBAK, RBAK-RBAKDN, RBBP4, RBBP5, RBBP7, RBBP8, RBBP8NL, RBFA, RBFOX1, RBFOX2, RBKS, RBM11, RBM12B-AS1, RBM18, RBM19, RBM23, RBM24,
RBM25, RBM26, RBM34, RBM38, RBM42, RBM43, RBM45, RBM47, RBM48, RBM8A, RBMS2, RBMS3, RBMX2, RBMXL1, RBP1, RBP4, RBPJ, RBPMS2, RBSN, RCAN1, RCBTB1, RCBTB2, RCC1L, RCE1, RCOR1,
RCOR3, RCSD1, RDH11, RDH13, RDH14, RDH16, RDM1, RECK, RECQL, RECQL4, RECQL5, REEP2, REEP5, REEP6, REL, RELA, RELB, RELL2, RELN, REM1, REP15, RER1, RERG, RET, RETREG1,
RETREG3, REV1, REV3L, REXO2, REXO4, RFC1, RFC2, RFC3, RFC4, RFC5, RFK, RFLNA, RFNG, RFT1, RFTN2, RFWD3, RFX3, RFX5, RFX6, RFX8, RGS11, RGS17, RGS22, RGS5, RGS7,
RGS7BP, RGS9, RGS9BP, RHBDL3, RHBG, RHCG, RHEBL1, RHNO1, RHOBTB1, RHOJ, RHOT1, RHPN1, RIBC2, RIC1, RIC3, RIC8A, RIC8B, RICTOR, RIDA, RIIAD1, RILPL1, RIMKLA, RIMKLB, RIMOC1, RIMS1,
RIN1, RIN3, RING1, RINL, RIOK1, RIOK2, RIPK2, RIPK3, RIPK4, RIPPLY3, RIT1, RITA1, RLN1, RMI2, RMND1, RMND5A, RMND5B, RNASEH1, RND1, RND2, RNF115, RNF121, RNF135, RNF139, RNF141,
RNF149, RNF157, RNF169, RNF180, RNF187, RNF19A, RNF20, RNF207, RNF217-AS1, RNF224, RNF24, RNF25, RNF32, RNF32-DT, RNF34, RNF6, RNGTT, RNH1, RNLS, RNMT, RNPC3, RNPEP, RNPS1, RNU11, RNU4ATAC,
RO60, ROCK1P1, ROMO1, ROPN1L, RP9, RPA1, RPA2, RPAP1, RPAP2, RPE, RPF2, RPGR, RPGRIP1L, RPH3AL, RPIA, RPL10, RPL17, RPL17-C18orf32, RPL21, RPL21P28, RPL23A, RPL23AP7, RPL23AP82, RPL24, RPL26,
RPL26L1, RPL27, RPL28, RPL30, RPL31, RPL32P3, RPL34, RPL39L, RPL7A, RPL7L1, RPL9, RPN2, RPP25, RPP25L, RPP30, RPP38-DT, RPP40, RPPH1, RPRD1B, RPRD2, RPRM, RPRML, RPS10, RPS10-NUDT3, RPS11,
RPS12, RPS13, RPS20, RPS21, RPS23, RPS26, RPS28, RPS2P32, RPS3A, RPS5, RPS6KA3, RPS6KA5, RPS6KA6, RPS6KB1, RPS6KC1, RPUSD1, RRAGD, RRM2, RRM2B, RRP1, RRP15, RRP1B, RRP7A, RRP7BP, RSAD2,
RSBN1L, RSF1, RSL1D1, RSPH1, RSPH14, RSPH3, RSPH4A, RSPO1, RSPRY1, RSU1, RTCA, RTCB, RTF1, RTKN2, RTL10, RTL8A, RTN1, RTN4IP1, RTN4R, RTN4RL1, RTP4, RTRAF, RTTN, RUFY2, RUFY4,
RUNDC1, RUNDC3A, RUNDC3B, RUNX2, RUSC2, RUSF1, RUVBL1, RWDD2A, RWDD3, RWDD4, RXFP3, RXRG, RYK, RYR3, S100A13, S100A16, S100PBP, S1PR3, S1PR5, SACK1A, SACS, SAFB, SAFB2, SALL3, SAMD1,
SAMD12, SAMD14, SAMD4A, SAMD5, SAMD8, SAMM50, SAMTOR, SANBR, SAP18, SAP30, SAP30BP, SAP30L, SAR1A, SAR1B, SARM1, SART1, SART3, SASH3, SASS6, SAV1, SAXO6, SAYSD1, SBDS, SBDSP1, SBK1,
SBSPON, SCAF11, SCAF4, SCAF8, SCAI, SCAMP1, SCAMP3, SCAMP5, SCAND3, SCAP, SCARF2, SCD5, SCFD1, SCFD2, SCG5, SCGB2B2, SCGN, SCLY, SCMH1, SCML1, SCML2, SCN1B, SCN2B, SCN3B, SCN5A,
SCN8A, SCN9A, SCNM1, SCNN1G, SCO1, SCPEP1, SCRN3, SCRT2, SCUBE1, SCYL1, SCYL2, SDC3, SDE2, SDF2, SDF2L1, SDHAF1, SDHAF2, SDHAF4, SDHAP1, SDHAP3, SDHD, SDK1, SDK2, SDR39U1, SDR42E1,
SDSL, SEC14L1, SEC14L4, SEC14L5, SEC16A, SEC16B, SEC22A, SEC22C, SEC24A, SEC24B, SEC24C, SEC24D, SEC61A2, SEC61B, SEC61G, SEC62, SEH1L, SEL1L, SEL1L3, SELENOF, SELENOI, SELENON, SELENOS, SELL, SEM1,
SEMA3E, SEMA3F, SEMA4F, SEMA5A, SEMA6A, SENP1, SENP2, SENP5, SENP7, SEPHS1, SEPHS2, SEPSECS, SEPTIN10, SEPTIN2, SEPTIN3, SEPTIN5, SEPTIN7P2, SEPTIN7P9, SEPTIN9, SERAC1, SERF2, SERGEF, SERHL, SERHL2, SERINC1,
SERINC4, SERP1, SERP2, SERPINA1, SERPINA6, SERPINB8, SERPINE1, SERPINE2, SERTAD3, SERTM1, SESN3, SESTD1, SETBP1, SETD2, SETD3, SETD6, SETDB1, SETDB2, SF3A1, SF3A2, SF3B1, SF3B2, SF3B3, SF3B5, SF3B6,
SFMBT1, SFR1, SFRP5, SFSWAP, SFT2D1, SFXN1, SFXN2, SFXN4, SGCD, SGCE, SGIP1, SGK1, SGK2, SGMS1, SGO1, SGO2, SGPL1, SGSH, SGTB, SH2B1, SH2D4A, SH2D5, SH3BGR, SH3BGRL3, SH3GL2,
SH3KBP1, SH3RF3, SH3YL1, SHARPIN, SHC2, SHC3, SHC4, SHCBP1, SHFL, SHISA2, SHISA3, SHISA4, SHISA8, SHMT2, SHOC2, SHOX2, SHPK, SHPRH, SHQ1, SHROOM2, SHROOM4, SIAH1, SIDT2, SIGLEC6, SIGLEC8,
SIGMAR1, SIKE1, SIL1, SIMC1, SIRPB2, SIRT2, SIRT3, SIRT5, SIT1, SIX2, SIX3, SKA1, SKA2, SKA3, SKAP1, SKIC3, SKIC8, SKIL, SKP2, SLAIN1, SLAMF6, SLC10A3, SLC11A2, SLC12A8, SLC12A9,
SLC15A3, SLC15A4, SLC16A12, SLC16A13, SLC16A2, SLC16A5, SLC16A6, SLC16A9, SLC17A5, SLC18A2, SLC18B1, SLC19A2, SLC19A3, SLC1A1, SLC1A2, SLC1A3, SLC1A4, SLC20A1, SLC22A15, SLC22A16, SLC22A17, SLC24A3, SLC25A11, SLC25A12, SLC25A14,
SLC25A15, SLC25A16, SLC25A17, SLC25A19, SLC25A21, SLC25A28, SLC25A29, SLC25A32, SLC25A33, SLC25A34, SLC25A35, SLC25A39, SLC25A4, SLC25A44, SLC25A46, SLC25A48, SLC25A5-AS1, SLC25A51, SLC26A1, SLC26A2, SLC26A5, SLC26A6, SLC27A1, SLC27A4, SLC27A5,
SLC27A6, SLC28A2, SLC29A1, SLC29A3, SLC2A12, SLC2A13, SLC2A4, SLC2A5, SLC2A6, SLC30A2, SLC30A6, SLC30A7, SLC30A9, SLC31A1, SLC32A1, SLC33A2, SLC34A2, SLC35A1, SLC35B1, SLC35B3, SLC35B4, SLC35D3, SLC35D4, SLC35E2A, SLC35E2B,
SLC35E4, SLC35F1, SLC35G2, SLC35H1, SLC36A4, SLC37A2, SLC38A11, SLC38A12, SLC38A3, SLC38A4, SLC38A9, SLC39A1, SLC39A13, SLC39A3, SLC40A1, SLC41A1, SLC43A2, SLC44A1, SLC46A2, SLC47A1, SLC49A4, SLC4A11, SLC4A1AP, SLC4A8, SLC52A1,
SLC52A2, SLC52A3, SLC5A1, SLC5A6, SLC5A8, SLC66A1, SLC66A1LP, SLC66A3, SLC67A2, SLC6A1, SLC6A20, SLC6A3, SLC6A4, SLC71A1, SLC71A2, SLC71A3P, SLC7A1, SLC7A3, SLC7A4, SLC7A6, SLC7A6OS, SLC8A1, SLC8A2, SLC9A6, SLC9A7,
SLC9A7P1, SLC9A9, SLC9B1, SLC9D1, SLCO4C1, SLF1, SLFN11, SLFN12, SLFN12L, SLFN13, SLFN5, SLIRP, SLIT1, SLIT2, SLIT3, SLMAP, SLPI, SLX4, SMAD2, SMAD3, SMAD4, SMARCC2, SMARCD3, SMARCE1, SMC1A,
SMC1B, SMC2, SMC3, SMC5, SMC6, SMCHD1, SMCO4, SMG1, SMG5, SMG6, SMG7-AS1, SMG8, SMG9, SMIM10, SMIM10L2A, SMIM10L2B, SMIM11, SMIM13, SMIM15, SMIM19, SMIM20, SMIM26, SMIM29, SMIM43, SMIM5,
SMIM7, SMIM8, SMNDC1, SMO, SMS, SMTNL2, SMU1, SMUG1, SMYD2, SMYD3, SMYD4, SMYD5, SNAPC1, SNCAIP, SNCB, SNED1, SNF8, SNHG10, SNHG11, SNHG12, SNHG15, SNHG20, SNHG7, SNORA13, SNORA14B,
SNORA21, SNORA24, SNORA26, SNORA3B, SNORA50C, SNORA6, SNORA71D, SNORA9, SNORD104, SNORD115-2, SNORD115-32, SNORD115-37, SNORD12, SNORD15A, SNORD2, SNORD25, SNORD26, SNORD27, SNORD28, SNORD45A, SNORD45C, SNORD46, SNORD49B, SNORD50B, SNORD54,
SNORD58A, SNORD58B, SNORD59A, SNORD65, SNORD68, SNORD74, SNPH, SNRNP200, SNRNP25, SNRNP40, SNRNP48, SNRPA1, SNRPB2, SNRPC, SNRPD1, SNRPD2, SNRPE, SNRPF, SNTA1, SNTG2, SNX10, SNX14, SNX15, SNX16, SNX17,
SNX24, SNX29, SNX31, SNX32, SNX4, SNX7, SNX8, SOAT1, SOCS4, SOCS5, SOD1, SOD2, SOD3, SON, SORBS3, SORCS3, SOS2, SOWAHC, SOWAHD, SOX14, SOX2, SOX21, SOX30, SOX5, SOX8,
SOX9, SP140L, SP2, SP4, SP5, SPA17, SPACA9, SPAG16, SPAG17, SPAG5, SPAG5-AS1, SPAG7, SPAG9, SPARCL1, SPART-AS1, SPAST, SPATA17, SPATA24, SPATA32, SPATA33, SPATA4, SPATA6L, SPATA7, SPATC1L, SPATS1,
SPC24, SPC25, SPCS1, SPCS3, SPDYA, SPECC1, SPEF2, SPEG, SPHK1, SPIB, SPICE1, SPIDR, SPIN1, SPIN2A, SPIN2B, SPIN3, SPINK2, SPIRE1, SPMIP4, SPMIP5, SPNS1, SPOCK3, SPPL2A, SPRED1, SPRY3,
SPRYD3, SPRYD7, SPSB3, SPSB4, SPTAN1, SPTLC1, SPTSSA, SPTSSB, SPTY2D1, SQLE, SRBD1, SRCAP, SRD5A1, SRD5A3, SRFBP1, SRM, SRP14, SRP54, SRP68, SRP72, SRPX, SRR, SRRD, SRSF11, SRSF12,
SRSF9, SRXN1, SS18L1, SSB, SSBP1, SSBP2, SSH2, SSH3, SSNA1, SSR4, SSU72, ST13, ST20-AS1, ST20-MTHFS, ST3GAL3, ST3GAL6, ST6GALNAC4, ST7, ST7-AS1, ST7L, ST8SIA1, ST8SIA5, ST8SIA6, STAC, STAG1,
STAG3L2, STAG3L3, STAG3L4, STAMBP, STAP1, STAR, STARD10, STARD5, STARD8, STARD9, STAT2, STAT4, STAT6, STAU2, STEAP1B, STEAP2, STIL, STIM2, STK11IP, STK17B, STK25, STK26, STK32A, STK32B, STK32C,
STK33, STK36, STK40, STMN3, STMP1, STOM, STOX1, STPG1, STRADA, STRBP, STRIP1, STRIP2, STRN, STT3A, STT3B, STX12, STX16, STX16-NPEPL1, STX17, STX18, STX1A, STX2, STX4, STX8, STXBP3,
STXBP4, STXBP5, STXBP6, SUCLA2, SUCLG2, SUCO, SUFU, SUGP1, SUGP2, SUGT1, SUGT1P1, SUGT1P3, SULT1A1, SULT1A2, SULT1C4, SULT2B1, SULT4A1, SUMF1, SUMO1, SUMO2, SUMO3, SUN1, SUN2, SUOX, SUPT16H,
SUPT3H, SUPT4H1, SUPT6H, SUPT7L, SUPV3L1, SURF1, SURF2, SURF4, SUSD2, SUSD4, SUSD5, SUV39H2, SV2B, SV2C, SVBP, SVEP1, SVIL, SVIP, SVOP, SWAP70, SWI5, SWT1, SYBU, SYCE2, SYCP2L,
SYDE2, SYF2, SYK, SYN1, SYN2, SYN3, SYNC, SYNCRIP, SYNE4, SYNJ1, SYNJ2, SYNJ2BP, SYNJ2BP-COX16, SYP, SYT13, SYT15, SYT2, SYT3, SYT8, SZT2, TAB1, TAB2, TAB3, TAC1, TACO1,
TACR3, TADA1, TADA2A, TADA3, TAF13, TAF15, TAF1A, TAF2, TAF3, TAF4, TAF4B, TAF5L, TAF6L, TAF9B, TAFA4, TAMM41, TANGO6, TANK, TAOK1, TARBP2, TARS1, TARS2, TASP1, TATDN1, TATDN3,
TBC1D1, TBC1D14, TBC1D16, TBC1D17, TBC1D19, TBC1D22A, TBC1D23, TBC1D24, TBC1D31, TBC1D32, TBC1D7, TBC1D8, TBC1D8B, TBC1D9, TBCC, TBCCD1, TBCE, TBCEL, TBCK, TBL1X, TBL2, TBL3, TBX1, TBX20, TBX6,
TBXA2R, TBXT, TCAIM, TCEAL2, TCEAL3, TCEAL4, TCEANC, TCEANC2, TCERG1L, TCF12, TCF15, TCF24, TCF25, TCF3, TCFL5, TCOF1, TCP11, TCTA, TCTN1, TCTN2, TDG, TDP1, TDRD5, TDRKH, TEAD2,
TEAD3, TEAD4, TEC, TECPR1, TECPR2, TEDC2, TEF, TEFM, TEKT1, TEKT2, TEKT3, TEKT4P2, TENT4A, TENT5D, TEPSIN, TERF1, TERT, TESK1, TESPA1, TEX10, TEX22, TEX264, TEX30, TEX9, TFAM,
TFAP2C, TFAP2E, TFB1M, TFCP2, TFDP1, TFDP2, TFIP11, TGFB1I1, TGFBR2, TGIF1, TGIF2-RAB5IF, TGM2, THADA, THAP1, THAP10, THAP2, THAP4, THAP5, THAP7, THAP7-AS1, THAP8, THBD, THBS4, THEM4, THNSL1,
THNSL2, THOC3, THOC5, THOC7, THRAP3, THRB, THSD1P1, THUMPD2, THUMPD3, THYN1, TIAM1, TICAM2, TICRR, TIFA, TIGD1, TIGD3, TIGD4, TIGD5, TIGD6, TIMCC, TIMELESS, TIMM10, TIMM17A, TIMM17B, TIMM22,
TIMM23, TIMM29, TIMM44, TIMM8A, TIMM8B, TIMM9, TIMMDC1, TIPIN, TIPRL, TIRAP, TJAP1, TLCD3A, TLCD4-RWDD3, TLDC2, TLE1, TLE2, TLE6, TLK2, TLR2, TLR3, TLR5, TM6SF2, TM9SF1, TM9SF3, TMA16,
TMC6, TMC7, TMCC2, TMCO1, TMCO4, TMED1, TMED2, TMED4, TMED6, TMED8, TMEM100, TMEM101, TMEM106C, TMEM107, TMEM108, TMEM116, TMEM117, TMEM120A, TMEM120B, TMEM121B, TMEM126A, TMEM126B, TMEM127, TMEM128, TMEM132E,
TMEM138, TMEM143, TMEM144, TMEM145, TMEM147, TMEM14B, TMEM150C, TMEM158, TMEM160, TMEM161B, TMEM167A, TMEM167B, TMEM169, TMEM170B, TMEM171, TMEM176A, TMEM176B, TMEM177, TMEM179, TMEM179B, TMEM18, TMEM181, TMEM183A, TMEM183BP, TMEM184A,
TMEM184C, TMEM185A, TMEM186, TMEM192, TMEM200B, TMEM201, TMEM203, TMEM205, TMEM208, TMEM209, TMEM215, TMEM220, TMEM221, TMEM223, TMEM229B, TMEM230, TMEM232, TMEM234, TMEM240, TMEM242, TMEM243, TMEM244, TMEM245, TMEM248, TMEM25,
TMEM250, TMEM252, TMEM255B, TMEM258, TMEM26, TMEM260, TMEM266, TMEM267, TMEM33, TMEM38B, TMEM39B, TMEM42, TMEM43, TMEM44, TMEM45A, TMEM50A, TMEM50B, TMEM52, TMEM59, TMEM61, TMEM64, TMEM67, TMEM68, TMEM74, TMEM79,
TMEM80, TMEM86A, TMEM87A, TMEM87B, TMEM9, TMEM94, TMEM97, TMEM9B, TMLHE, TMOD2, TMPO, TMPPE, TMPRSS12, TMSB15B, TMTC2, TMTC3, TMTC4, TMUB2, TMX2, TMX2-CTNND1, TMX4, TNFAIP1, TNFRSF10A, TNFRSF10A-DT, TNFRSF10C,
TNFRSF11B, TNFRSF6B, TNFSF12, TNFSF12-TNFSF13, TNFSF8, TNFSF9, TNIP2, TNK2, TNKS2, TNPO3, TNRC6B, TOB2P1, TOM1L2, TOMM22, TOMM40, TOMM7, TOMM70, TONSL, TOP1MT, TOP2A, TOP2B, TOP6BL, TOPBP1, TOR2A, TOR3A,
TOX4, TP53, TP53BP1, TP53INP1, TP53TG1, TP63, TPD52L2, TPGS2, TPI1P2, TPMT, TPP2, TPPP, TPR, TPRG1L, TPRKB, TPSG1, TPT1, TPTE2P1, TRABD, TRAF2, TRAF3IP2-AS1, TRAF6, TRAIP, TRAK1, TRAK2,
TRAM1L1, TRANK1, TRAP1, TRAPPC1, TRAPPC10, TRAPPC11, TRAPPC13, TRAPPC2, TRAPPC2L, TRAPPC3, TRAPPC4, TRAPPC8, TREH, TRHDE, TRIAP1, TRIM14, TRIM2, TRIM21, TRIM23, TRIM25, TRIM37, TRIM38, TRIM44, TRIM45, TRIM46,
TRIM52, TRIM56, TRIM59, TRIM61, TRIM7, TRIM71, TRIP11, TRIP12, TRIP13, TRIP4, TRIP6, TRMO, TRMT10B, TRMT10C, TRMT11, TRMT13, TRMT1L, TRMT2A, TRMT6, TRNAU1AP, TRNT1, TROAP, TRPA1, TRPC1, TRPC4,
TRPM7, TRPT1, TRPV4, TSACC, TSC2, TSC22D3, TSEN15, TSEN2, TSFM, TSG101, TSHR, TSLIG3A, TSLIG3C, TSN, TSNARE1, TSNAX, TSNAX-DISC1, TSPAN11, TSPAN12, TSPAN15, TSPAN19, TSPAN2, TSPAN32, TSPAN7, TSPAN9,
TSPYL5, TSR2, TSR3, TSSK3, TSSK6, TSTD2, TTBK2, TTC1, TTC12, TTC13, TTC14, TTC16, TTC17, TTC21B, TTC23L, TTC27, TTC28, TTC28-AS1, TTC3, TTC39A, TTC4, TTC41P, TTC5, TTC7A, TTC8,
TTF1, TTF2, TTI1, TTI2, TTK, TTLL1, TTLL12, TTLL13, TTLL3, TTLL4, TTLL5, TTLL6, TTLL7, TTLL9, TTPA, TTPAL, TTYH3, TUBA8, TUBB2A, TUBB4A, TUBB6, TUBBP5, TUBE1, TUBG1, TUBG2,
TUBGCP3, TUBGCP4, TUBGCP5, TUFM, TUG1, TULP3, TUT1, TUT4, TVP23B, TVP23C, TVP23C-CDRT4, TWF1, TWF2, TWIST1, TWIST2, TWNK, TWSG1, TXLNG, TXN, TXN2, TXNDC16, TXNDC17, TXNL4A, TXNRD1, TXNRD2,
TXNRD3, TYK2, TYMP, TYMS, TYMSOS, TYROBP, TYW3, TYW5, U2SURP, UACA, UBA2, UBA6, UBAC2-AS1, UBAP1, UBAP2L, UBASH3B, UBB, UBE2C, UBE2D1, UBE2D3, UBE2D4, UBE2E2, UBE2G2, UBE2J2, UBE2Q2P1,
UBE2QL1, UBE2T, UBE2V1, UBE2W, UBE3B, UBE4A, UBL4A, UBL5, UBL7, UBLCP1, UBN1, UBN2, UBR1, UBR4, UBR7, UBTD1, UBTD2, UBXN10, UBXN2A, UBXN2B, UBXN7, UBXN8, UCHL3, UCHL5, UCP1,
UEVLD, UFD1, UFL1, UFM1, UGGT1, UGGT2, UGT1A6, UGT1A8, UIMC1, ULBP1, ULBP2, ULBP3, ULK3, ULK4, UMODL1, UMPS, UNC119, UNC13B, UNC13D, UNC50, UNC5A, UNC5B, UNC5CL, UNC80, UNK,
UPF2, UPF3B, UPK3A, UQCC1, UQCC2, UQCC3, UQCR10, UQCR11, URB1, URB1-DT, URB2, URGCP, UROD, UROS, USB1, USE1, USF1, USF3, USH1G, USP10, USP11, USP15, USP2, USP20, USP27X,
USP28, USP32, USP34, USP35, USP4, USP40, USP43, USP46, USP48, USP49, USP5, USP51, USP53, USP6NL, USPL1, UST, UTP14A, UTP18, UTP20, UTP23, UTP25, UTP3, UTP4, UTP6, UVSSA,
UXS1, UXT, VAC14, VAMP2, VAMP4, VANGL2, VASH1, VASH2, VAV2, VBP1, VCF1, VCF2, VCPKMT, VDAC3, VEPH1, VEZT, VGLL2, VGLL3, VIRMA, VKORC1, VMA12, VMA22, VMO1, VMP1, VPS13B,
VPS13D, VPS16, VPS25, VPS26B, VPS26C, VPS28, VPS33A, VPS33B, VPS35, VPS35L, VPS37A, VPS37C, VPS37D, VPS41, VPS4A, VPS4B, VPS50, VPS53, VPS54, VRK3, VSTM2A, VSTM2B, VSTM2L, VSTM5, VTA1,
VTI1A, VTRNA1-1, VTRNA1-2, VTRNA2-1, VWA2, VWA5B2, VWA8, VWDE, WAPL, WARS2, WASF1, WASF2, WASF3, WASH2P, WASHC2A, WASHC3, WASHC5, WBP1, WBP11, WBP2, WBP2NL, WDCP, WDFY2, WDFY3, WDFY3-AS2,
WDHD1, WDPCP, WDR12, WDR17, WDR18, WDR19, WDR20, WDR26, WDR27, WDR3, WDR31, WDR33, WDR35, WDR37, WDR38, WDR4, WDR45, WDR48, WDR53, WDR54, WDR55, WDR59, WDR5B, WDR62, WDR7,
WDR72, WDR73, WDR74, WDR75, WDR77, WDR86, WDR89, WDSUB1, WFIKKN2, WFS1, WHAMMP2, WHAMMP3, WHRN, WIF1, WIPF2, WIPF3, WIPI1, WNK1, WNK2, WNK3, WNT4, WNT5A, WNT7A, WNT9B, WSCD1,
WSCD2, WT1, WT1-AS, WTIP, WWC2, WWC2-AS2, WWC3, WWOX, XAB2, XBP1, XDH, XKR4, XKR6, XKR8, XKRX, XPC, XPNPEP3, XPO4, XPO5, XPO7, XPOT, XPR1, XRCC2, XRCC4, XRCC6,
XRN2, XTBD1, XXYLT1, YAE1, YAF2, YBX2, YES1, YIF1B, YIPF1, YIPF2, YIPF3, YIPF4, YJU2, YJU2B, YPEL1, YPEL3, YRDC, YTHDC2, YTHDF1, YY1, YY1AP1, ZBBX, ZBED3, ZBED5, ZBED6,
ZBED8, ZBTB1, ZBTB17, ZBTB2, ZBTB24, ZBTB26, ZBTB35, ZBTB38, ZBTB39, ZBTB4, ZBTB40, ZBTB41, ZBTB44, ZBTB45, ZBTB49, ZBTB5, ZBTB6, ZBTB8B, ZC2HC1A, ZC2HC1C, ZC3H10, ZC3H12C, ZC3H12D, ZC3H13, ZC3H14,
ZC3H18, ZC3H6, ZC3H8, ZC3HC1, ZCCHC10, ZCCHC12, ZCCHC17, ZCCHC18, ZCCHC4, ZCRB1, ZDHHC1, ZDHHC15, ZDHHC16, ZDHHC2, ZDHHC20, ZDHHC21, ZDHHC24, ZDHHC3, ZDHHC4, ZDHHC6, ZDHHC8, ZDHHC8BP, ZER1, ZFAND4, ZFAT,
ZFC3H1, ZFP1, ZFP14, ZFP2, ZFP28, ZFP3, ZFP30, ZFP36, ZFP37, ZFP41, ZFP69, ZFP69B, ZFP90, ZFPL1, ZFPM2, ZFR, ZFTA, ZFX, ZFYVE1, ZFYVE16, ZFYVE26, ZFYVE9, ZG16B, ZGPAT, ZHX1-C8orf76,
ZHX2, ZIC2, ZIC3, ZIK1, ZKSCAN2, ZKSCAN7, ZMAT4, ZMAT5, ZMPSTE24, ZMYM1, ZMYM4, ZMYM5, ZMYND10, ZMYND12, ZMYND15, ZMYND8, ZNF10, ZNF106, ZNF107, ZNF112, ZNF114, ZNF133, ZNF135, ZNF138, ZNF14,
ZNF140, ZNF141, ZNF142, ZNF143, ZNF148, ZNF155, ZNF165, ZNF169, ZNF17, ZNF18, ZNF181, ZNF182, ZNF184, ZNF189, ZNF197, ZNF2, ZNF20, ZNF202, ZNF204P, ZNF212, ZNF214, ZNF22, ZNF22-AS1, ZNF221, ZNF222,
ZNF223, ZNF225, ZNF226, ZNF229, ZNF23, ZNF232, ZNF233, ZNF234, ZNF235, ZNF239, ZNF24, ZNF248, ZNF25, ZNF250, ZNF252P, ZNF252P-AS1, ZNF254, ZNF257, ZNF26, ZNF260, ZNF266, ZNF271P, ZNF273, ZNF28, ZNF281,
ZNF284, ZNF285, ZNF286A, ZNF286B, ZNF287, ZNF300, ZNF300P1, ZNF318, ZNF32, ZNF329, ZNF331, ZNF333, ZNF334, ZNF337, ZNF33A, ZNF33B, ZNF343, ZNF345, ZNF346, ZNF35, ZNF354C, ZNF365, ZNF367, ZNF37A, ZNF37BP,
ZNF382, ZNF384, ZNF385A, ZNF396, ZNF397, ZNF398, ZNF408, ZNF414, ZNF418, ZNF419, ZNF420, ZNF425, ZNF426, ZNF428, ZNF43, ZNF431, ZNF432, ZNF433, ZNF436, ZNF442, ZNF445, ZNF446, ZNF45, ZNF451, ZNF454,
ZNF467, ZNF468, ZNF470, ZNF473CR, ZNF48, ZNF484, ZNF486, ZNF487, ZNF488, ZNF490, ZNF491, ZNF492, ZNF496, ZNF497, ZNF500, ZNF502, ZNF503, ZNF506, ZNF510, ZNF511, ZNF512, ZNF517, ZNF518B, ZNF519, ZNF524,
ZNF525, ZNF527, ZNF528, ZNF529, ZNF532, ZNF542P, ZNF546, ZNF548, ZNF549, ZNF557, ZNF559, ZNF559-ZNF177, ZNF561, ZNF563, ZNF566, ZNF568, ZNF571, ZNF572, ZNF573, ZNF576, ZNF577, ZNF579, ZNF582, ZNF584, ZNF585B,
ZNF594, ZNF600, ZNF607, ZNF611, ZNF613, ZNF614, ZNF615, ZNF619, ZNF620, ZNF621, ZNF622, ZNF623, ZNF624, ZNF629, ZNF630, ZNF639, ZNF641, ZNF653, ZNF655, ZNF658, ZNF660, ZNF664, ZNF664-RFLNA, ZNF667, ZNF670,
ZNF670-ZNF695, ZNF671, ZNF672, ZNF674, ZNF677, ZNF678, ZNF682, ZNF687, ZNF695, ZNF696, ZNF697, ZNF7, ZNF70, ZNF700, ZNF701, ZNF706, ZNF707, ZNF709, ZNF71, ZNF710, ZNF714, ZNF717, ZNF721, ZNF726, ZNF727,
ZNF729, ZNF74, ZNF747, ZNF749, ZNF75D, ZNF76, ZNF761, ZNF763, ZNF765, ZNF767P, ZNF77, ZNF770, ZNF774, ZNF775, ZNF778, ZNF780B, ZNF781, ZNF782, ZNF783, ZNF784, ZNF785, ZNF786, ZNF789, ZNF79, ZNF790,
ZNF791, ZNF793, ZNF799, ZNF800, ZNF804A, ZNF81, ZNF815P, ZNF829, ZNF83, ZNF830, ZNF833P, ZNF835, ZNF836, ZNF84, ZNF841, ZNF843, ZNF845, ZNF846, ZNF853, ZNF878, ZNF879, ZNF883, ZNF99, ZNG1A, ZNG1B,
ZNG1C, ZNG1E, ZNHIT1, ZNHIT6, ZP3, ZPBP, ZRANB2-AS1, ZRANB3, ZRSR2, ZSCAN1, ZSCAN12, ZSCAN2, ZSCAN21, ZSCAN22, ZSCAN23, ZSCAN25, ZSCAN26, ZSCAN30, ZSCAN31, ZSCAN32, ZSCAN9, ZSWIM1, ZSWIM2, ZSWIM5, ZSWIM6,
ZSWIM7, ZUP1, ZWINT, ZZZ3
